Organism: Caenorhabditis elegans
Source: Alliance of Genome Resources curated wild-type expression

Genes expressed here (3):
- pal-1 (Homeobox protein pal-1): (Nematoda Life Stage, immunohistochemistry) PMID:11133155
- hlh-2 (Helix-loop-helix protein hlh-2): (Nematoda Life Stage, immunohistochemistry) PMID:9187144
- nhr-2 (Nuclear hormone receptor family member nhr-2): (Nematoda Life Stage, immunohistochemistry) PMID:9133437

Structure: Cppaa
embryonic cell
Identifier: WBbt:0005964
Parent terms: is a embryonic cell
